STAT2 (signal transducer and activator of transcription 2)
Homo sapiens, ChEA3 tissue library, circulatory

Content: genes co-expressed with the factor in samples of this tissue

Co-expressed genes (300):
DPYD, FRRS1, STXBP5, TRANK1, PDZRN3, PCDH18, KANK2, LRP1, TRIM2, PRICKLE2, PDGFRB, COL6A3, PTGFR, OR13E1P, FAT1, PTPRS, RIMKLBP2, THBS2, CLCA2, GRIA3, RP11-403I13.4, RP11-439M15.1, CYP2U1, HMCN1, PNMA8B,
CYBRD1, NTN3, GPR79P, PDGFRA, RXFP4, CDH11, PTPN13, PAMR1, IGF2R, LCNL1, DYNC2H1, AP004289.1, FBN1, ASAP3, RP11-395C17.1, ENPP7P1, RP11-458D21.5, RIMBP3, RTL1, TAS1R3, TLN2, ENPP7P12, ADCY9, DNM1P47, PPL,
KCNK15, PCYOX1, ATP8B2, SOCS5, AC003989.4, SNX18, PRKG1, YBX1P7, QRSL1P2, NOTCH2, DDR2, DSTYK, C1S, CDON, ABCB6, PTK7, IFT172, BTN3A1, FBLN1, ARHGEF25, ZNF132, SLC35F5, DSE, RP11-467J12.3, AC007312.3,
TWIST1, AC130360.7, EMILIN1, CTD-2547E10.3, VPS50, RP11-231C18.3, YPEL4, ARHGAP12, HCFC2, RP11-465I4.3, F10, MCHR1, AC127070.1, SERINC1, DOP1A, SLC2A10, SERAC1, INVS, TPST1, HHIPL1, TP53BP1, DENND5A, SNX29, MME, PKD1,
TK2, IFT80, AC005086.3, MYLK, TBCK, FAN1, HLCS, COL5A2, OBSL1, COL3A1, SPTBN4, EXOC4, ROR2, WIPI1, HSD3B7, RPS6KC1, RP11-486G15.1, BNC2, PLXNA1, ZNF671, AIG1, EVC, SHC3, AC006195.2, ANKIB1,
SMYD3, FZD7, OR2A1, CTSK, C1R, TNKS, RP11-1236K1.8, EVC2, FKBP9, SLC30A5, ARMC9, BBS9, GPC6, TRAK2, ABCA1, TRIM23, SV2A, RNASEL, FRS2, LAMA1, KCND2, AC004945.1, PKD2, LAMB2, CCDC8,
HEATR5A, ZNF491, SPG11, KIRREL1, PHB1P21, AC009237.8, PARD3, CLIP4, RP11-506H20.2, ARHGEF40, EML2, B3GNT9, LGR6, AC130360.8, RP11-98J23.2, TRPC1, TBC1D19, SLC25A46, BRINP1, SNX33, UBR2, ITPR1, CAND1, PRDM6, SVEP1,
RP11-169K17.2, LSM1P1, SEL1L, PANX1, ZNF805, DRD1, DMXL1, IFT140, ZSCAN29, GNG10P1, TOPORSLP, RP11-293K19.1, KRT8P46, MAN1A1, AKR1E2, IGIP, DPYSL2, OR2C3, ELOA3BP, LPAR1, SNX29P1, NBAS, RBSN, ATP10D, ELOA2,
MARCKSL1P1, LMBRD2, RP11-491H9.3, ZFYVE9, SPATA31F1, GPR78, TBC1D23, ARNT, INMT, DLG5, PARG, RP11-152F13.10, ERCC6, ADD3, MMP27, MRC2, SPIN3, CHD6, OLFML3, RAB3GAP1, ZSCAN20, ADH5, DEPTOR, NEO1, SETD7,
MIB2, FZD1, HTR2B, GAS1, OR1N1, TRPS1, UBE2CP1, VCAN, RYK, AF011889.5, ATRN, PKD1P1, AC006994.1, FLYWCH1P1, SLC27A1, PSD3, GOPC, CDC14B, ZBTB47, ZBTB41, SLC9D1, HEPH, RP11-476I15.5, PCDHGB4, ELOBP4,
PLEKHG6, SEMA5A, WDR7, C14orf132, CCDC80, FAM204CP, RP11-235P11.1, RP11-379P1.4, LAMC1, PGA4, AC003989.3, LHFPL6, USP17L11, BOD1P1, SH3YL1, FBXW11, KLHL36, ZNF623, BMPR1A, DZIP1L, TBC1D2B, FAT3, SCG2, RP11-420B22.2, COL12A1,
RP11-822E23.4, EPHB3, CCN5, TRAPPC11, SLC1A7, CDK14, CTB-159G17.4, JDP2, FAM106DP, CPED1, PRCD, RP11-756P10.7, SERPINH1, USP40, ARAP1, SEC23A, ZSCAN23, FAIM2, BICC1, ZKSCAN7, FBLN2, AOX1, SBSN, TMEM119, RNF112
